Gene list: Long QT syndrome 4
Species: Homo sapiens
Database: Enrichr library Rare Diseases GeneRIF ARCHS4 Predictions
Set type: genes associated with a disease
Resource: https://www.ncbi.nlm.nih.gov/gene/about-generif

Genes (200):
LMOD2, SNTA1, MYBPC1, TCAP, CH17-472G23.4, MLIP, MYADML2, HHATL, SLC12A5, SLC25A4, OBSCN, RTN2, PDLIM3, PYGM, SMCO1, SGCG, DCAF6, NDRG4, AKAP6, MYOM3, MYO18A, SEMA6C, ADAM11, SYN2, LRRC14B,
DLG4, CLIC5, CMYA5, HRC, MYOZ2, DNM1, LYNX1, SORBS1, KCNJ12, CTNNA3, FABP3, NRAP, RYR1, FXYD1, EEF1A2, MYOM2, ATP2B2, MB, CACNA1S, FYCO1, ASB10, HSPB8, CKM, RPL7P3, HSPB6,
NEBL, CASQ1, SH3BGR, JPH2, ACO2, OPTN, SMTNL2, SMYD1, TMEM38A, DES, LRRC39, ABLIM2, DUSP3, HSPB7, RBM24, MYBPC2, COQ8A, RBFOX1, FITM1, KCNJ4, PPP1R12B, SPEG, ALPK3, ADPRHL1, AC013461.1,
FAIM2, SYNPO2L, ASB2, MAPRE3, RYR2, MYL3, PEBP4, FHL1, TACC2, CAP2, KIF1C, LDHD, COBL, TRIM54, FHOD3, KLHL31, KCNT1, PPP1R3A, PDE4DIP, TPPP, ANKRD23, PLN, COX6A2, SYNPO, RCAN2,
MYOT, C10orf71, TNNC1, GNAO1, SVIL, DNAJB2, HJV, SNAP91, DHRS7C, ATP1A2, MYO18B, MYBPC3, KIF5A, CKMT2, S100A1, PRKACA, TXLNB, MYOM1, MYZAP, MYH7, SPHKAP, CAMK2B, ADCY5, WI2-1896O14.1, ADSS1,
TTN, KLHL41, PPFIA4, PTP4A3, GPD1L, TECRL, APOBEC2, TOM1L2, IDS, ATP1A3, PLPP7, AMPD1, PFKM, SLN, TMOD1, SMTNL1, FBXO40, TNNI2, PERM1, NPY6RP, LDB3, CSRP3, CAND2, SHISA4, BIN1,
KCNJ9, KLHL38, ANKRD2, CORO6, SPTBN4, CASQ2, CACNB1, SLC4A3, SYPL2, RPL3L, CLCN4, THRA, NT5C1A, LRRC2, TRDN, SGCA, SMPX, ACTN2, POPDC2, DIRAS1, ATP2A2, MYOZ1, CAMK2A, MAP4, ACTA1,
PGAM2, OGDH, STYXL2, SEPTIN5, TRIM63, NDRG2, SCN1B, MFN2, SRL, TEF, ATP2A1, PPP1R3C, SLC41A1, XIRP1, GOT1, XIRP2, SNAP25, SYNM, NMRK2, TMOD4, ENO3, MYPN, UNC45B, PDLIM5, ZBTB47
